Organism: Drosophila melanogaster
Source: FlyEnrichr library GO Biological Process GeneRIF Predicted zscore
Set type: genes predicted for the term from their co-expression with genes already linked to it

Genes (10):
- rig (rigor mortis)
- Mcm2 (Minichromosome maintenance 2)
- Cenp-C (Centromeric protein-C)
- Sas-4 (Spindle assembly abnormal 4)
- Nup154 (Nucleoporin 154kD)
- Sym (Symplekin)
- nito (spenito)
- feo (fascetto)
- Cap-D2 (CAP-D2 condensin subunit)
- CoRest (CoRest)

Set: DNA replication (GO:0006260)
